GO term: plant-type cell wall (part 1 of 2)
Species: Arabidopsis thaliana
Database: Gene Ontology annotations
Description: A more or less rigid structure lying outside the cell membrane of a cell and composed of cellulose and pectin and other organic and inorganic substances.
Identifier: GO:0009505
Synonyms: cellulose and pectin-containing cell wall
Parent terms: is a cell wall
Child terms with annotated genes: primary cell wall (4); secondary cell wall (23); sieve plate (4)
Aspect: cellular component
Evidence codes: HDA high-throughput direct assay; IBA biological aspect of ancestor; IDA direct assay; IEA electronic annotation; ISS sequence or structural similarity; TAS traceable author statement

Genes annotated directly (455):
- AAC1: located in, HDA PMID:16287169
- ACBP1: located in, IDA PMID:10363372
- ACO2: located in, HDA PMID:16287169
- ACO3: located in, HDA PMID:16287169
- ACT1: located in, HDA PMID:16287169
- ACT3: located in, HDA PMID:16287169
- ACT7: located in, HDA PMID:16287169
- AFH1: located in, IDA PMID:21241388
- AGAL1: is active in, IBA | located in, HDA PMID:15593128; HDA PMID:16287169
- AGAL2: is active in, IBA | located in, HDA PMID:16287169; IDA PMID:16845526
- AGP31: located in, IDA PMID:24685714
- AIM1: located in, HDA PMID:16287169
- ALDH10A8: located in, HDA PMID:16287169
- ANNAT1: located in, HDA PMID:16287169
- AO1: located in, HDA PMID:15593128
- APT1: located in, HDA PMID:16287169
- APX1 (ascorbate peroxidase 1): located in, HDA PMID:16287169
- ARA12: located in, HDA PMID:15593128
- ASE1 (GLN phosphoribosyl pyrophosphate amidotransferase 1): located in, HDA PMID:16287169
- ASP2: located in, HDA PMID:16287169
- AT1G01300: located in, HDA PMID:16287169
- AT1G01800: located in, HDA PMID:16287169
- AT1G01980: located in, IDA PMID:18796151
- AT1G03220: located in, HDA PMID:14595688; HDA PMID:15593128
- AT1G03230: located in, HDA PMID:15593128
- AT1G04040: located in, HDA PMID:16287169
- AT1G05240: is active in, IBA | located in, HDA PMID:16287169
- AT1G08210: located in, HDA PMID:16287169
- AT1G09750: located in, HDA PMID:15593128
- AT1G12000 (Phosphofructokinase family protein): located in, HDA PMID:16287169
- AT1G17860: located in, HDA PMID:15593128
- AT1G19900: located in, IDA PMID:30852555
- AT1G20220: located in, HDA PMID:16287169
- AT1G21670: located in, HDA PMID:15593128
- AT1G28600 (GDSL-like Lipase/Acylhydrolase superfamily protein): located in, HDA PMID:15593128
- AT1G29670: located in, HDA PMID:15593128
- AT1G30710: located in, IDA PMID:18796151
- AT1G30760: is active in, IBA | located in, ISS
- AT1G33590: located in, HDA PMID:14595688; HDA PMID:15593128; HDA PMID:16287169
- AT1G33600: located in, HDA PMID:15593128
- AT1G34030: located in, HDA PMID:16287169
- AT1G44130: located in, HDA PMID:16287169
- AT1G45000: located in, HDA PMID:16287169
- AT1G48100: located in, IDA PMID:28974550
- AT1G48830: located in, HDA PMID:16287169
- AT1G51570 (Calcium-dependent lipid-binding (CaLB domain) plant phosphoribosyltransferase family protein): located in, HDA PMID:16287169
- AT1G53070: located in, HDA PMID:15593128
- AT1G57720: located in, HDA PMID:16287169
- AT1G58684: located in, HDA PMID:16287169
- AT1G58983: located in, HDA PMID:16287169
- AT1G59359: located in, HDA PMID:16287169
- AT1G65870: located in, HDA PMID:15593128
- AT1G70990: located in, IDA PMID:32333782
- AT1G71695: is active in, IBA | located in, HDA PMID:16287169
- AT1G72290: located in, IDA PMID:26016527
- AT1G72730: located in, HDA PMID:16287169
- AT1G74010: located in, HDA PMID:16287169
- AT1G76020: located in, HDA PMID:15593128
- AT1G78060: located in, HDA PMID:15593128; HDA PMID:16287169
- AT1G78400 (Pectin lyase-like superfamily protein): colocalizes with, IDA PMID:28004869
- AT1G78830: located in, HDA PMID:15593128; HDA PMID:16287169
- AT1G78850: located in, HDA PMID:15593128
- AT1G78860: located in, HDA PMID:15593128
- AT2G01210: located in, HDA PMID:16287169
- AT2G01250: located in, HDA PMID:16287169
- AT2G01720: located in, HDA PMID:16287169
- AT2G01820: located in, HDA PMID:16287169
- AT2G01970: located in, HDA PMID:16287169
- AT2G03430: located in, HDA PMID:16287169
- AT2G04750: located in, HDA PMID:15593128
- AT2G05920 (Subtilase family protein): located in, HDA PMID:14595688; HDA PMID:15593128
- AT2G09990: located in, HDA PMID:16287169
- AT2G16250: located in, HDA PMID:16287169
- AT2G18140: is active in, IBA | located in, HDA PMID:14595688
- AT2G18150: is active in, IBA | located in, HDA PMID:14595688
- AT2G19730: located in, HDA PMID:16287169
- AT2G22230: located in, HDA PMID:16287169
- AT2G22420: is active in, IBA | located in, IDA PMID:27513887
- AT2G22620: is active in, IDA PMID:38743860
- AT2G28790: located in, HDA PMID:16287169
- AT2G33160: located in, IDA PMID:23709666
- AT2G34510: is active in, IBA | located in, IDA PMID:22361214
- AT2G34930: located in, HDA PMID:15593128
- AT2G38870: located in, HDA PMID:15593128
- AT2G41800: is active in, IBA | located in, HDA PMID:14595688; HDA PMID:16287169; IDA PMID:27968989; IDA (exists during response to nematode) PMID:29238286
- AT3G02080: located in, HDA PMID:16287169
- AT3G02880: located in, HDA PMID:16287169
- AT3G03060: located in, HDA PMID:16287169
- AT3G05230: located in, HDA PMID:15593128
- AT3G06130: located in, HDA PMID:16287169
- AT3G08030 (DNA-directed RNA polymerase subunit beta (Protein of unknown function, DUF642)): is active in, IBA | located in, HDA PMID:15593128
- AT3G08680: located in, HDA PMID:16287169
- AT3G09440: located in, HDA PMID:16287169
- AT3G09630: located in, HDA PMID:16287169
- AT3G10090: located in, HDA PMID:16287169
- AT3G14060: located in, HDA PMID:15610358
- AT3G15356: located in, HDA PMID:14595688; HDA PMID:15593128
- AT3G15720: located in, HDA PMID:16287169
- AT3G16530: located in, HDA PMID:15593128
- AT3G19620: located in, HDA PMID:15593128
- AT3G20820: located in, HDA PMID:15593128
- AT3G21770: is active in, IBA | located in, HDA PMID:14595688; HDA PMID:16287169
- AT3G22060: located in, HDA PMID:15593128
- AT3G24480: is active in, IBA | located in, HDA PMID:16287169
- AT3G26380: located in, HDA PMID:15593128
- AT3G28200: located in, HDA PMID:16287169
- AT3G32980: is active in, IBA | located in, HDA PMID:14595688
- AT3G44100: located in, HDA PMID:15593128
- AT3G45030: located in, HDA PMID:16287169
- AT3G45230: located in, IDA PMID:23371948
- AT3G47370: located in, HDA PMID:16287169
- AT3G49220: is active in, IBA | located in, IDA PMID:28381503
- AT3G50990: is active in, IBA | located in, IDA PMID:23572548
- AT3G52500 (Eukaryotic aspartyl protease family protein): located in, HDA PMID:14595688; HDA PMID:16287169
- AT3G54400: located in, HDA PMID:14595688
- AT3G55430 (O-Glycosyl hydrolases family 17 protein): located in, HDA PMID:15593128
- AT3G57030: located in, HDA PMID:16287169
- AT3G57420: located in, HDA PMID:15593128
- AT3G57880: located in, HDA PMID:16287169
- AT3G58610: located in, HDA PMID:16287169
- AT3G60770: located in, HDA PMID:16287169
- AT3G61820: located in, HDA PMID:16287169
- AT3G62360: located in, HDA PMID:16287169
- AT4G01700 (Chitinase family protein): located in, HDA PMID:14595688
- AT4G02930: located in, HDA PMID:16287169
- AT4G10540: located in, IDA PMID:32291031
- AT4G11310 (Papain family cysteine protease): located in, HDA PMID:15593128
- AT4G13990: located in, HDA PMID:16287169
- AT4G14310: located in, HDA PMID:15593128
- AT4G16260: located in, HDA PMID:15593128
- AT4G16500: located in, HDA PMID:15593128
- AT4G16563: located in, HDA PMID:16287169
- AT4G18030 (S-adenosyl-L-methionine-dependent methyltransferases superfamily protein): located in, HDA PMID:16287169
- AT4G19410: is active in, IBA | located in, HDA PMID:14595688; HDA PMID:16287169; IDA PMID:22319074
- AT4G20830: located in, HDA PMID:16287169
- AT4G20860: located in, IDA PMID:18796151
- AT4G23500: located in, HDA PMID:15593128
- AT4G25250: is active in, IBA | located in, IDA PMID:28034952
- AT4G25260: is active in, IBA | located in, IDA (part of PO:0020100) PMID:26183897
- AT4G25900: located in, HDA PMID:14595688; HDA PMID:15593128
- AT4G27580: located in, HDA PMID:16287169
- AT4G30690: located in, HDA PMID:15593128
- AT4G32460: is active in, IBA | located in, IDA (exists during response to nematode) PMID:29238286
- AT4G33810: located in, HDA PMID:15593128
- AT4G34180: located in, HDA PMID:14595688
- AT4G34670: located in, HDA PMID:16287169
- AT4G36430: is active in, IBA | located in, HDA PMID:14595688
- AT5G03350: located in, HDA PMID:15593128
- AT5G03850: located in, HDA PMID:16287169
- AT5G07030: located in, HDA PMID:15593128
- AT5G08300: located in, HDA PMID:16287169
- AT5G10160: located in, HDA PMID:16287169
- AT5G11420: is active in, IBA | located in, HDA PMID:15593128
- AT5G13980 (Glycosyl hydrolase family 38 protein): located in, HDA PMID:15593128
- AT5G14430: located in, HDA PMID:16287169
- AT5G14450: located in, HDA PMID:16287169
- AT5G14650: located in, IDA PMID:32215973
- AT5G15200: located in, HDA PMID:16287169
- AT5G16590 (Leucine-rich repeat protein kinase family protein): located in, HDA PMID:16287169
- AT5G17820: is active in, IBA | located in, HDA PMID:14595688; HDA PMID:16287169
- AT5G18470: located in, HDA PMID:16287169
- AT5G19730: located in, HDA PMID:15610358
- AT5G19760: located in, HDA PMID:16287169
- AT5G20080: located in, HDA PMID:16287169
- AT5G20290: located in, HDA PMID:16287169
- AT5G20890: located in, HDA PMID:16287169
- AT5G20950: located in, HDA PMID:14595688; HDA PMID:15593128; HDA PMID:16287169
- AT5G21105: located in, HDA PMID:14595688
- AT5G22070: located in, IDA PMID:32499801
- AT5G22200: located in, HDA PMID:16287169
- AT5G22460: located in, HDA PMID:16287169
- AT5G23400: located in, HDA PMID:14595688; HDA PMID:15593128
- AT5G24460: located in, HDA PMID:14595688
- AT5G26830: located in, HDA PMID:16287169
- AT5G27430 (Signal peptidase subunit): located in, HDA PMID:15593128
- AT5G28060: located in, HDA PMID:16287169
- AT5G37310: located in, HDA PMID:16287169
- AT5G38930: located in, HDA PMID:15593128
- AT5G38940: located in, HDA PMID:15593128
- AT5G44360: located in, IDA PMID:18796151
- AT5G44380: is active in, IBA | located in, HDA PMID:14595688
- AT5G44390: is active in, IBA | located in, ISS
- AT5G44400: is active in, IBA | located in, HDA PMID:15593128
- AT5G44410: located in, IDA PMID:18796151
- AT5G45280: is active in, IBA | located in, HDA PMID:15593128
- AT5G47550: located in, HDA PMID:15593128
- AT5G52650: located in, HDA PMID:16287169
- AT5G56710 (Ribosomal protein L31e family protein): located in, HDA PMID:16287169
- AT5G59845: located in, IDA PMID:28554477
- AT5G59850 (Ribosomal protein S8 family protein): located in, HDA PMID:16287169
- AT5G62300: located in, HDA PMID:16287169
- AT5G62890: located in, HDA PMID:16287169
- AT5G64100: is active in, IBA | located in, HDA PMID:14595688
- AT5G64120 (Peroxidase superfamily protein): is active in, IBA | located in, HDA PMID:14595688; IDA PMID:16551688; IDA PMID:32699027
- AT5G66390: is active in, IBA | located in, IDA PMID:32699027
- ATA20: located in, ISS PMID:9687065
- ATBFRUCT1: located in, HDA PMID:15593128
- AtCDC48C: located in, HDA PMID:16287169
- ATCS: located in, HDA PMID:16287169
- atp1: located in, HDA PMID:16287169
- ATP3: located in, HDA PMID:16287169
- atpB: located in, HDA PMID:16287169
- ATS (Homeodomain-like superfamily protein): located in, IDA PMID:19291320
- BBC1: located in, HDA PMID:16287169
- BDG1: located in, IDA PMID:16415209
- BG3 (beta-1,3-glucanase 3): located in, HDA PMID:15593128
- BGAL1: is active in, IBA | located in, HDA PMID:15593128; IDA PMID:19767039; IDA PMID:27676245; IEA
- BGAL10: is active in, IBA | located in, HDA PMID:14595688
- BGAL12: is active in, IBA | located in, IDA PMID:19767039
- BGAL2: is active in, IBA | located in, IDA PMID:27676245
- BGAL3: is active in, IBA | located in, IDA PMID:27676245; IEA
- BGAL5: is active in, IBA | located in, IDA PMID:27676245
- BGAL8: is active in, IBA | located in, HDA PMID:15593128
- BGL2 (beta-1,3-glucanase 2): located in, HDA PMID:15593128
- BGLU15: located in, HDA PMID:14595688; HDA PMID:16287169
- BGLU44: located in, HDA PMID:15593128; HDA PMID:16287169
- BG_PPAP: located in, HDA PMID:16287169
- BIP1: located in, HDA PMID:16287169
- BIP2 (Heat shock protein 70 (Hsp 70) family protein): located in, HDA PMID:16287169
- C/VIF1: is active in, IBA | located in, HDA PMID:15593128
- C4H (cinnamate-4-hydroxylase): located in, HDA PMID:16287169
- CAND1: located in, HDA PMID:16287169
- CAT1: located in, HDA PMID:16287169
- CAT3: located in, HDA PMID:16287169
- CBR: located in, HDA PMID:16287169
- CCR1: located in, HDA PMID:16287169
- CDC48: located in, HDA PMID:16287169
- CEL3: located in, HDA PMID:14595688; HDA PMID:16287169; IDA PMID:9188482
- CEL5: located in, HDA PMID:16287169
- CEP1: located in, IDA PMID:25035401
- ChiC: located in, HDA PMID:15593128
- CHLI1: located in, HDA PMID:16287169
- CLPC1: located in, HDA PMID:16287169
- CNX1 (calnexin 1): located in, HDA PMID:16287169
- COB: located in, IDA PMID:15849274
- cwINV4: located in, IDA PMID:19861655
- CYP706A1: located in, HDA PMID:16287169
- DELTA-TIP: located in, HDA PMID:16287169
- DELTA-VPE: located in, IDA PMID:15705955
- DGL1: located in, HDA PMID:16287169
- DGR1: is active in, IBA | located in, HDA PMID:16287169
- DGR2: is active in, IBA | located in, HDA PMID:16287169
- EARLI1: located in, IDA PMID:21815977
- EB1C: located in, HDA PMID:15469496
- ECS1: located in, IDA PMID:9869403
- EIF4A1: located in, HDA PMID:16287169
- EMB1080 (Nucleic acid-binding, OB-fold-like protein): located in, HDA PMID:16287169
- emb2734: located in, HDA PMID:16287169
- EMP1: located in, HDA PMID:16287169
- EP3: located in, HDA PMID:14595688
- EXL2: located in, HDA PMID:16287169
- EXL3: located in, HDA PMID:16287169
- EXLA1: located in, HDA PMID:14595688; HDA PMID:16287169
- EXLA3: located in, HDA PMID:16287169
- EXO: located in, HDA PMID:14595688; HDA PMID:16287169; IDA PMID:19216774
- EXPA1: located in, HDA PMID:16287169
- EXPA10: located in, TAS PMID:10931949
- EXPA11: located in, HDA PMID:15593128
- EXPA4: located in, HDA PMID:16287169
- EXPA6: located in, HDA PMID:16287169
- EXT3: located in, IDA PMID:27135319
- FBA8 (Aldolase superfamily protein): located in, HDA PMID:16287169
- Fh5: located in, HDA PMID:15469496
- FH6: located in, HDA PMID:15469496
- FLA1: located in, HDA PMID:15593128
- FLA11: is active in, IDA PMID:36797772
- FLA13: located in, HDA PMID:16287169
- GAPC2: located in, HDA PMID:16287169
- GASA1: located in, HDA PMID:16287169; IDA PMID:22319074
- GASA6: located in, IDA PMID:26400990
- GCP2: located in, HDA PMID:15469496
- GER3: located in, HDA PMID:15593128
- GLP10: located in, HDA PMID:15593128; HDA PMID:16287169
- GLP5: located in, HDA PMID:14595688
- GRF3: located in, HDA PMID:16287169
- GRF5: located in, HDA PMID:16287169
- GRF6: located in, HDA PMID:16287169
- GRF8: located in, HDA PMID:16287169
- GRP5: located in, TAS PMID:11693524
- GSR 1: located in, HDA PMID:16287169
- GSTF10: located in, HDA PMID:16287169
- GSTF6: located in, HDA PMID:16287169
- GulLO5: located in, HDA PMID:15593128
- GUS2: located in, HDA PMID:15593128; HDA PMID:16287169
- HAP6: located in, HDA PMID:16287169
- HB1: located in, HDA PMID:16287169
- HD2B: located in, HDA PMID:16287169
- HEXO3: located in, HDA PMID:15593128
- HSC70-1: located in, HDA PMID:16287169
- HSP70: located in, HDA PMID:16287169
- Hsp70-15: located in, HDA PMID:16287169
- Hsp70-2: located in, HDA PMID:16287169
- Hsp70b: located in, HDA PMID:16287169
- HSP81-2: located in, HDA PMID:16287169
- Hsp81.4: located in, HDA PMID:16287169
- Hsp89.1: located in, HDA PMID:16287169
- HSP90.1: located in, HDA PMID:16287169
- HTA10: located in, HDA PMID:16287169
- IMK2: located in, HDA PMID:16287169
- IMPA-1 (importin alpha isoform 1): located in, HDA PMID:16287169
- IRX1: located in, HDA PMID:15593128
- IRX12: located in, IDA PMID:32699027
- J3: located in, HDA PMID:16287169
- KOB1: located in, IDA PMID:15010620
- La1: located in, HDA PMID:16287169
- LAC10: located in, IDA PMID:32699027
- LAC17: located in, IDA PMID:32699027
- LCR68: is active in, IBA | located in, IDA PMID:22319074; IEA
- LCR69: is active in, IBA | located in, HDA PMID:16287169; IDA PMID:22319074; IEA
- LP1: located in, IDA PMID:8405465
- LPR2: is active in, IDA PMID:35091578 | located in, HDA PMID:15593128
- LRX1: is active in, IBA | located in, IDA PMID:11331608
- LRX2: is active in, IBA | located in, HDA PMID:16287169
- LRX3: is active in, IBA | located in, HDA PMID:16287169
- LTP12: located in, ISS PMID:10940464
- LTP2 (lipid transfer protein 2): located in, IDA PMID:28289427
- LTP3: located in, TAS PMID:10940464
- LTP5: located in, HDA PMID:15593128
- LTPG1: located in, IDA PMID:19366900
- MAC3B: located in, HDA PMID:16287169
- MEE23: is active in, IBA | located in, HDA PMID:14595688; HDA PMID:15593128; IDA PMID:26037923
- MEE5: located in, HDA PMID:16287169
- MFP2: located in, HDA PMID:16287169
